Organism: Homo sapiens
Source: Enrichr library BioPlex 2017
Set type: proteins that physically interact with the named protein or belong to its complex
Resource: http://bioplex.hms.harvard.edu/

Genes (48):
CNTRL BCAS2 CENPF HAUS1 UTRN DTNA NDE1 MCM8 SHTN1 CCDC122 CEP250 CEP55 COMMD3 CEP44 NEFM CDC42BPG CARD10 IFFO1 CCDC22 NES HARS2 APPL1 CCDC93 DCP1B COMMD8
FAAP100 VPS16 KTN1 CCDC18 ZNG1A UBE3A PLEKHG4 RABEP2 PRPH MID1 COMMD1 CDC42BPA LIN9 NPHP3 CCDC102A GMCL1 HSPA9 CDC42BPB MIA3 NYNRIN PRPF19 MORC4 ZWINT

Set: FAM167A
